Organism: Mus musculus
Source: MSigDB 2026.2.Mm, Mammalian Phenotype Ontology

Members (165):
Sgms1, Hint2, Lep, Ucn3, Sidt2, Cckar, Mir375, Pax4, Afmid, Ace, Tcirg1, Fkbp1b, Sphkap, Gpd2, Rnf213, Abcc8, Gast, Atxn2, Nnt, Hprt1, Uox, Cacna1d, Arfgef3, Hnf1b, Sytl4,
Slc2a4, Nnat, Lepr, Pdzd2, Isl1, Pcsk2, Pbx1, Kl, Ddit4l, Slc26a6, Rapgef4, Slc39a8, Vamp4, Slc8a1, Mpc2, Ilrun, Samd4, Gcgr, Rab37, Tlr2, Sirt1, Hmga1, Clock, Ank2, Rims2,
Atf4, Hadh, Il6, Snap25, Rph3al, Adipoq, Mafa, Dbh, Dpp4, Sox4, Ffar4, Hipk3, Stat4, Trh, Dhtkd1, Chgb, Insr, Pdx1, Gnao1, Ceacam2, Mir184, C1qtnf9, Or12d17, Itpr1, Kcnk16,
Sertad1, Kcnb1, Ift88, Slc30a8, Sytl1, Sstr5, Fem1b, Gpr142, Wfs1, Aldh1b1, Gipr, Nampt, Rps6, Unc13a, Cacna1e, Gper1, Gem, Stxbp3, Lpin1, Glis3, Chrm3, Cdkal1, Bad, Gck, Esr2,
Zmym2, Eif2ak3, Prkcd, Nkx6-1, Bmal1, Cadps2, Phpt1, Rarres2, Rapgef3, Cisd2, Ero1b, Sgpp2, Rps6kb1, Mapk13, Slc9b2, Mapk8, Gpr68, Irs2, Gjd2, Prkaa2, Pik3cb, Gpr27, Gal, Akap5, Thra,
Aqp7, Tgfbi, Prlr, Rpl13a, Kmt2b, Ffar1, P2ry14, Cartpt, E2f1, Col5a3, Irs1, Paupar, Pde3b, Vamp8, Foxa1, Pik3r1, C1qtnf5, Myrip, Anxa7, Kcnh6, Abhd6, Pgr, Bhlha15, Rai1, Sec16a,
Pfkm, Cyb5r4, Ins2, Cacna1c, Hnf1a, Kcnj11, Alx3, Fam3b, Oprm1, Lrp5, Nkx2-2, Ghrl, Eif2s1, Ccdc80, Pask

Gene set: MP_ABNORMAL_PANCREAS_SECRETION
anomaly in the production and/or release of biologically active substances from pancreatic tissue
Exact source: MP:0002694
